# MONOCLONAL GAMMOPATHY OF UNDETERMINED SIGNIFICANCE

Organism: Homo sapiens
Source: Enrichr library GWAS Catalog 2025
Set type: genes mapped to variants associated with a trait
Resource: https://www.ebi.ac.uk/gwas

Genes (9):
CSNK1G1, PROX1, RAD51B, RIMS2, SFMBT2, SGMS2, TNFRSF13B, TSNARE1, ULK4
